Transcription factor: ZNF214 (zinc finger protein 214)
Species: Homo sapiens
Database: ChEA3, Enrichr query co-occurrence library
Content: the 300 genes that most often appear with the factor in gene lists submitted for enrichment analysis

Co-occurring genes (298):
EGR1 CADPS2 PXDN PCDHGA5 DLEC1 NRCAM AURKB HHAT LGALS12 NR2F1 RFX3 DYNC2H1 CELSR1 PTP4A3 SERPINB8 PDE4B ZNF608 LRIG1 SYT1 DDR2 FGFR1 TPBG HYDIN KCNMB3 LCOR
FAT3 BCL2 NLRP14 ZFP37 FRY ADGRV1 PRKG1 CYP21A2 NCOA3 FAM13C SELENOP ANK3 MLF2 CXCL8 NFIA CPAMD8 ERBB4 EPHA4 PBX1 RARB FZD9 NAV2 ZNF235 DPYSL2 BTF3P11
GDF15 BHLHE40 ZFHX3 SYNE1 MEIS1 NREP MAGI2 LMO7 ZFHX4 SEMA3C CDH2 EFNA2 FMO4 NRG1 NUAK1 PLPPR3 JAG1 MECOM CTDSP2 CHD6 FANK1 FANCA AFF3 PTPN13 LRRIQ1
IFT70B RORA SORL1 THBS1 NBEA COLEC11 SHROOM3 PCDHB16 SYNE2 PALLD SPEF2 ZNF215 TNIK PTGS2 PDE5A NAALAD2 LRRC49 SMIM29 NEURL1 LRP2 HOOK1 SEMA3A DUSP6 ARHGAP42 CFAP43
HMCN1 HOOK2 EPB41L4A PREX2 BDNF ABCA1 DCHS1 CCND1 CLGN ENC1 IRS1 GASK1B TXNIP SLIT2 ITPR1 ETV1 FJX1 PCLO MAPK10 NCAM1 ZNF711 LRIG3 VCAN VSIG2 ARRDC4
GUCY1A2 TRPS1 MYLK METAP2 SULF1 NIBAN1 PIGU PSMA7 LPAR1 PLAT CADM1 ARID5B KCNMA1 SATB1 CFAP69 KIF26B DNALI1 F2R BMP4 KLHL24 LTBP1 AHNAK CCN2 BMF CRABP2
PLPP3 ASIC2 ZNF112 MYB PIK3R1 DNAAF11 FAM135A SLC27A2 SLC6A2 DUSP4 THSD4 PDE4D DNAH7 CCDC191 ZNF345 CRISPLD1 KIAA1217 RYR3 DNAI4 PLAG1 SLC2A3 PLEKHG1 RAB36 ELOVL2 TNFRSF19
PPP1R3C GSDME FAT1 TNS3 OSER1 GATD3 PPP2R2B MCC SHANK2 GNPDA1 CCDC40 SCN8A TRIM36 KIAA0825 SERTAD4 SEMA6D NPHP1 PDLIM5 CXXC4 OSCP1 DHX8 FAM13A RGMA AKR1B1 PTPRB
DACH1 DST FN1 ASPM RGS2 SORCS2 ZBTB16 NEK11 GJA1 NRXN1 TOX TNC ID3 KIT MPP2 CRISPLD2 CDON MNS1 NIN FOXA1 NEK10 GRAMD1C DPYSL3 ZNF334 FAT4
BMPR1B THSD7A RERG NRP1 COL12A1 PGF NTRK2 DNAH5 PIEZO2 CEP126 ZNF667 INTU TSGA10 SLC40A1 IGFBP5 SVEP1 CXCL10 LAMA2 NRXN3 SPATA7 KLF12 MAML3 PROM1 TGFBR3 LZTS1
RHOU ANKS1B LUM GLI3 HFE CEBPD HSPA4L CCDC146 EPHA5 FRAS1 ARNT2 IQCK TEX9 ESR1 PRDM1 TRPM2 AHNAK2 ITM2C BNC2 ATP8A1 FGFR2 NR2F2 NR3C2 SORBS2 ABTB3
KITLG GFRA1 SKIDA1 ZNF516 ZNF221 CXCR4 NRXN2 RNASEL SPRY1 CHEK2 ABCG2 AKAP12 DDIT4 SOX4 COL2A1 ZNF493 ZNF135 CFAP91 PDPK1 ALX4 HECA FLRT3 WDR19
